Pathway: EphrinB-EPHB pathway
Species: Rattus norvegicus
Database: NCI-Nature Pathway Interaction Database, Enrichment Map gene sets
Note: members projected from human orthologs

Genes (5):
- Efnb1 (ephrin B1)
- Efnb2 (ephrin B2)
- Ephb1 (Eph receptor B1)
- Ephb2 (Eph receptor B2)
- Ephb3 (Eph receptor B3)
